microRNA set: dephospho-CoA kinase activity (GO:0004140)
Species: Homo sapiens
Database: miEAA, GO Annotations indirect mature

microRNAs (66):
- hsa-miR-574-5p
- hsa-miR-548g-3p
- hsa-miR-16-1-3p
- hsa-miR-4728-5p
- hsa-miR-3150a-3p
- hsa-miR-4447
- hsa-miR-5000-5p
- hsa-miR-6867-5p
- hsa-miR-126-5p
- hsa-miR-224-5p
- hsa-miR-133b
- hsa-miR-149-3p
- hsa-miR-4422
- hsa-miR-6773-3p
- hsa-miR-548av-3p
- hsa-miR-548ax
- hsa-miR-6848-5p
- hsa-miR-335-5p
- hsa-miR-548ao-5p
- hsa-miR-548n
- hsa-miR-15a-3p
- hsa-miR-3611
- hsa-miR-26b-5p
- hsa-miR-6785-5p
- hsa-miR-4753-5p
- hsa-miR-939-5p
- hsa-miR-5585-5p
- hsa-miR-6825-5p
- hsa-miR-27a-3p
- hsa-miR-185-3p
- hsa-miR-520d-5p
- hsa-miR-147a
- hsa-miR-3911
- hsa-miR-548e-5p
- hsa-miR-144-3p
- hsa-miR-6768-3p
- hsa-miR-760
- hsa-miR-524-5p
- hsa-miR-3175
- hsa-miR-133a-3p
- hsa-miR-3151-5p
- hsa-miR-4719
- hsa-miR-4261
- hsa-miR-1-3p
- hsa-miR-6846-5p
- hsa-miR-491-5p
- hsa-miR-6796-5p
- hsa-miR-6805-5p
- hsa-miR-4795-3p
- hsa-miR-513b-5p
- hsa-miR-6883-5p
- hsa-miR-4802-3p
- hsa-miR-27b-3p
- hsa-miR-218-5p
- hsa-miR-4656
- hsa-miR-26a-5p
- hsa-miR-3681-3p
- hsa-miR-644a
- hsa-miR-331-3p
- hsa-miR-128-3p
- hsa-miR-3688-3p
- hsa-miR-6763-5p
- hsa-miR-216a-3p
- hsa-miR-6742-5p
- hsa-miR-4472
- hsa-miR-1343-5p
